GO term: alpha-2 macroglobulin receptor activity
Species: Rattus norvegicus
Database: Gene Ontology annotations
Description: Combining with alpha-2 macroglobulin and delivering alpha-2 macroglobulin into the cell via receptor-mediated endocytosis.
Identifier: GO:0016964
Parent terms: is a cargo receptor activity
Aspect: molecular function
Evidence codes: ISO sequence orthology

Genes annotated directly (1):
- Lrp1 (LDL receptor related protein 1): enables, ISO
